lung benign neoplasm
Homo sapiens, Harmonizome dataset DISEASES Text-mining Gene-Disease Association Evidence Scores

Set type: disease
Association: gene-disease associations from automated text-mining of biomedical literature
Measurement: association by text-mining

Genes (89):
DNAI7, IRAG2, LMNTD1, C18orf54, SAMD14, POLM, TSC22D1, ENO2, MLANA, ZMYND10, FAT4, CHGA, HOXB9, POLI, ALDH1A1, F8, CYP2A6, INF2, NKX2-1, GRP, CD34, CYP2A13, PROS2P, GPANK1, POMC,
SYP, SAT1, KRAS, TOB1, MITF, MCF2, PCNA, RHAG, SST, PRIMA1, ALOX5, PPY, PDYN, DCC, RARA, PROX1, AKR1C3, BAG1, TP53, WIPF2, H2AC20, H2AC18, H2AC19, CA3, ETV4,
LIG4, NMU, NCAM1, AFP, SMUG1, MYCL, TFF3, PPARD, CCNE1, HAND1, TBP, SFTPC, TFE3, EPHX1, CALCA, ATP2C1, OGG1, ZHX2, HBA1, GAST, NR1I2, HRAS, PTHLH, HSPA8, HBA2,
SCGB1A1, CALD1, KRT7, CALB2, XPA, FLT1, AKT1, BDNF, STK11, CYP1A2, CDC42, NT5E, FASN, NGFR
